Organism: Sus scrofa
Source: miEAA, miRBase Chromosomes mature

microRNAs (44):
ssc-let-7f-5p, ssc-miR-10388, ssc-miR-105-1, ssc-miR-105-2, ssc-miR-106a, ssc-miR-1468, ssc-miR-18b, ssc-miR-19b, ssc-miR-20b, ssc-miR-221-3p, ssc-miR-221-5p, ssc-miR-222, ssc-miR-223, ssc-miR-224, ssc-miR-2483, ssc-miR-325, ssc-miR-361-3p, ssc-miR-361-5p, ssc-miR-362, ssc-miR-363, ssc-miR-374a-3p, ssc-miR-374a-5p, ssc-miR-374b-3p, ssc-miR-374b-5p, ssc-miR-421-3p,
ssc-miR-421-5p, ssc-miR-452, ssc-miR-500-3p, ssc-miR-500-5p, ssc-miR-504, ssc-miR-505, ssc-miR-532-3p, ssc-miR-532-5p, ssc-miR-545-3p, ssc-miR-545-5p, ssc-miR-660, ssc-miR-676-3p, ssc-miR-676-5p, ssc-miR-92a, ssc-miR-9786-3p, ssc-miR-9794-3p, ssc-miR-98, ssc-miR-9809-3p, ssc-miR-9859-3p

microRNA set: Chromosome X
